ZNF799 (zinc finger protein 799)
Homo sapiens, ChEA3, ARCHS4 co-expression library

Content: the 300 genes whose expression follows the factor's most closely across public RNA-seq samples

Co-expressed genes (300):
ZNF443, LDHAL6A, ATXN7L3, U2AF2, MINK1, GNB1, NFE2L1, HDGF, BAG6, NACC1, ZNF891, TMEM161BP1, GANAB, PRRC2A, TPRXL, PRKCSH, UPF1, NELFB, CHMP4B, INPPL1, SDF4, MOGS, ZNF677, PBX2, HNRNPUL1,
PPP1R9B, SZRD1, INTS1, CDC42BPB, SPATA6L, PRPF19, ZC3H7B, GDF9, MGAT4B, ARF3, RGPD5, SBF1, HNRNPL, TCF23, LHFPL5, CATSPERG, TRAF7, EIF4G1, SCAF1, CENPB, KDM5C, YKT6, MFN2, DVL1, SNRNP70,
NUCB1, ATN1, MAP7D1, RAB35, CATSPERB, TMEM259, CIC, NLRP9, OR7D2, UGGT2, DNAJC5, ZNF577, HCAR1, AKT1, TAOK2, WDR1, ZBTB8B, SUPT6H, SMG5, PPP1R12C, EEF2, SKI, CAPNS1, TRIM77, USP5,
PTPA, FBXL19, CARM1, CTDNEP1, FAM168B, ERF, ISY1-RAB43, FBXW12, WEE2, OCLN, FLII, LASP1, BLTP2, NOP9, YBX1, ZNF716, HNRNPUL2, TLN1, MYH9, PLEKHM2, SH3BP5L, PRKACA, HIRA, BTBD2, OOSP2,
MLLT1, GRINA, LRTOMT, DAZAP1, ZNF840P, ZNF568, NEURL4, HDLBP, FAM221A, ANKRD52, MPRIP, BTG4, GLYR1, APP, TRIM28, PKM, VARS1, MORN3, FAM227A, REC114, SCRIB, OOEP, CSNK1G2, EBLN1, CALM3,
UBTF, SEPTIN9, OLA1P3, ZNF793, CLSTN1, APH1A, PLXNB2, ZNF19, TMEM236, ARHGDIA, ZNF774, AP3D1, LRRC36, CCDC27, GSK3A, PIP5K1C, GCN1, TKT, XRRA1, LSM14B, TMEM105, HNRNPUL2-BSCL2, SREBF2, MAZ, PES1,
LAMP1, RAB5C, CLUH, TRIM73, PPP6R1, CFAP58, LRRC59, RAD23B, GNB2, SART1, TLE5, FLNA, ARFGAP1, ACTN4, POU5F2, PPP5D1P, YWHAG, THAP5, CNOT12, EIF4E, RAB1B, SCG5, TFE3, FAM221B, GAPDHP22,
ZNF215, ARHGEF2, SEC61A1, CHPF2, PCNX3, KIF1C, P4HB, ZNF598, TMEM63B, AP4S1, STRN4, NCOR2, ACCSL, LMNB2, PRR12, GTF2IP7, DAB2IP, CYSTM1, ARHGEF11, INIP, BCAS4, PNPLA6, USP19, ZMIZ2, EYS,
ABL1, ZNF674, TMEM68, PLCB3, ZNG1E, GTF2IRD2, UBQLN4, FAM227B, SLC26A8, ZFAND3, NIBAN2, ZDHHC15, ZNF99, NLRP13, OR2W1, MOGAT3, TBC1D9B, GSTO2, RIIAD1, CA5A, ZNF483, MTA2, CRPPA, AMD1P4, FAAP24,
ZBTB3, TUBB8P7, ADD1, MTO1, FSCN1, PPP3R1, MEIOC, INF2, ZNF829, ADGRD2, ACIN1, DCDC2, ACTR3C, KPNA7, ZNF850, ACTN1, UNC13C, ZNF844, TMC2, SLC4A2, GTF3C1, SRRM2, ACTG1P9, PER2, ZNF835,
NDST1, ACTL8, MTA1, TUBB8P10, EIF4H, RPS6KA4, PIGP, DGCR2, PTGR2, SLFN12L, DYNLL2, RAPGEF1, NLRP4, SLC39A7, KIR3DX1, MRPS17P1, LDHAL6CP, NOMO2, UBA1, AP2B1, TMEM116, CSGALNACT1, DNAJB2, CCDC30, DAAM1,
IZUMO2, ZDHHC8, ZNF396, IPO7, ZNF200, ZNF713, CHD4, FBXO48, INO80E, CMC2, PRDM5, SENP3, TUBB8B, IRAK1, CLPTM1, ATP1A4, TMEM209, SF1, TUBB7P, WDTC1, PKN1, ERGIC1, BSG, CPSF7, LZTS2
